# STAU2

Organism: Homo sapiens
Source: Enrichr library BioPlex 2017
Set type: proteins that physically interact with the named protein or belong to its complex
Resource: http://bioplex.hms.harvard.edu/

Genes (26):
NIFK, ILF2, DGCR8, NXF2, STAU1, RPL37A, PPAN, PAIP1, ZC3HAV1, CDX1, GPATCH4, H1-4, ZNF169, RPS2, WDR46, NOP53, E4F1, STRBP, PRR11, ZNF2, ELAVL2, RPL14, RPF1, ZNF324B, ZCRB1,
H1-1
